ZNF426 (zinc finger protein 426)
Homo sapiens, ChEA3 tissue library, innate immunity

Content: genes co-expressed with the factor in samples of this tissue

Co-expressed genes (300):
SPINK9, FAM221A, CYP3A5, CA5A, MCF2L2, PGM5P2, NPFFR1, RP5-994D16.11, RP11-307A17.2, ZNF26, ASB3, CHST6, RPS6KA5, ZNF665, ZBTB8B, ZNF891, PGBD4, PCDHB1, ZBTB8A, ZNF829, EFCAB11, KLRD1, RP11-111M22.2, RASEF, GSTO2,
C4orf36, GCNT3, PLPP2, SAG, FAM228B, GDPGP1, HNRNPA1P54, WDR31, RAD54L2, SCRG1, ETFBKMT, MYLK3, GEMIN6, ALG14, ZNF70, ZBTB25, TMEM212, SPP2, ADAMTSL3, MMS22L, NEK5, SLC35A3, MGAT4C, FBXL18, AFG2A,
CHST12, CTD-2521M24.4, TRIM72, TRIM73, MAB21L3, ZNF383, MANSC1, TBC1D8B, TCF23, PKD1L2, ZNF546, ZC3H8, FRK, ZNF850, CCDC122, ZNF765, SACK1F, MARVELD2, TOGARAM2, GPLD1, AC073065.3, CFAP54, RIMS2, ZNF280B, ZNF527,
PLA2R1, KCNJ6, HTN1, CDKL5, SULT1B1, MGA, GSDMB, WFDC1, SPIRE2, CATSPERG, KIR3DX1, PDE4C, KCNE4, NOS1, SENP5, HERC2P8, REXO1L1P, NANOG, CRPPA, ZNF562, ZNF835, TSPAN10, CFAP74, SLC9A4, GTF2IRD2,
EXPH5, MOGAT3, ZNF268, H2BC26, GYG2P1, ERBB3, ZNF442, ARID5B, SLC35E3, WTIP, NOPCHAP1, NMD3, CFAP92, PRSS27, EFCAB12, FANCD2, HERC2P5, SCYL3, HSD17B2, WDPCP, ADAM32, NAALADL2, FGF13, METTL8, DNAH2,
AARD, ZNF397, OR9Q1, CFAP69, TTLL5, SPATA17, DEPDC4, LCLAT1, GRAMD4P3, TRIML2, BTBD9, PLAG1, AC008132.13, CDH19, LMOD3, AC009060.1, TRMT9B, LRRC2, SLC24A2, CNKSR3, AL023875.1, SLC13A5, CPEB1, RBM22P2, SLC25A16,
CYP1A2, RNFT2, TYRO3, YAF2, POTEC, RIC8B, ABCC9, SRGAP1, SLC30A7, COL8A1, AC156455.2, AC006509.7, LIPH, INMT, AC008565.1, DNAL1, USP8, RP11-229P13.2, PPIAL4G, FAM107A, RPAP2, RP11-24B13.2, KIF6, H4C15, FSIP2,
SIX3, SLC3A1, DCD, C15orf40, ZNF556, ZNF431, CYB5R5, RP11-93O17.2, RP11-38O23.4, CCDC169, GABPB2, CEP41, PLD5, C8orf34, GUSBP3, OPRD1, TRIM59, HYKK, AC004386.4, SHISA2, CFAP97D1, GJD2, RHD, SKINT1L, HEPACAM,
KLK2, Z97634.3, ORC4, ARHGEF26, ZNF788P, ZNF793, FBXO15, C2CD3, IRAK1BP1, ELAPOR1, EYA1, SLC27A5, SMAD2, NEUROD1, TMPRSS4, CNDP1, KPNA5, C2orf81, MYO15A, CYP4F8, DPP6, RP11-324H7.1, ZNF490, GLIPR1L2, U2AF1L4,
MIPOL1, ATAD3C, TMEM45A, HLA-V, MARVELD3, HERC4, LRRC74BNL, CFAP221, DNASE1, CNOT7, MARCKSL1P2, HOXB13, TFAP4, RPS3AP46, CCBE1, CLDN11, ZNF493, COL28A1, CACNA1D, C6orf132, SHOX, GANC, AC073333.1, EEF1A1P31, ATP10B,
KLB, ANKS4B, GNRHR2, CIBAR1P2, CTD-2062F14.2, FAM241A, TMEM116, PDE11A, IGSF9, TSSC2, SLC4A1, METTL21A, TTC19, ONECUT3, ANKS1B, ZDHHC15, AP4S1, EML6, SLFN12L, GPALPP1, PATJ, YIPF4, SLC4A5, RP11-484L7.1, LRRC74B,
ODF2L, CLDN4, ZSCAN30, CCNB3P1, PPM1K, OSBPL6, TSLIG3C, RP5-928E24.4, ZNF462, SPATA6L, SLX4IP, CMB9-22P13.1, PTPN14, MC2R, MINAR2, MYCBPAP, ZNF774, CACNA1A, PCDHA5, ADGRF1, ZNF716, HINFP, CA5B, XPNPEP3, RP11-628J14.1
